Gene set: Edetic Acid
Species: Homo sapiens
Database: Harmonizome dataset CTD Gene-Chemical Interactions
Link: http://ctdbase.org/detail.go?type=chem&acc=D004492
Set type: chemical
Association: gene-chemical associations by manual literature curation
Measurement: association by literature curation

Genes (35):
ACHE, AHR, ANPEP, APP, ASPA, ATP2A1, BMP4, CXCL8, CYP2E1, DUSP23, ENPP7, IGFBP5, IL6, ITGAM, KEAP1, MGP, MMP8, MT3, NEIL1, PGP, PLAT, PLG, PRL, PRLR, PRNP,
SELL, SLC30A10, SPTAN1, TP53, TP63, TP73, TRPV1, TXNRD1, TXNRD3, XDH
